GO term: N4-(beta-N-acetylglucosaminyl)-L-asparaginase activity
Species: Danio rerio
Database: Gene Ontology annotations
Description: Catalysis of the reaction: N(4)-(beta-N-acetyl-D-glucosaminyl)-L-asparagine + H2O = N-acetyl-beta-D-glucosaminylamine + L-aspartate + H+.
Identifier: GO:0003948
Parent terms: is a hydrolase activity, acting on carbon-nitrogen (but not peptide) bonds, in linear amides
Aspect: molecular function
Evidence codes: IBA biological aspect of ancestor

Genes annotated directly (1):
- zgc:153169 (zgc:153169): enables, IBA
